sex chromosome
Rattus norvegicus, Gene Ontology annotations

A chromosome involved in sex determination.

Identifier: GO:0000803
Parent terms: is a chromosome
Child terms with annotated genes: X chromosome (8); Y chromosome (2); sex chromatin (6); XY body (44); inactive sex chromosome (1)
Aspect: cellular component
Evidence codes: IEA electronic annotation; ISO sequence orthology

Genes annotated directly (2):
- Smc5 (structural maintenance of chromosomes 5): located in, ISO
- Smc6 (structural maintenance of chromosomes 6): located in, IEA; ISO

Further genes annotated to more specific terms (57):
- Atr (ATR checkpoint kinase)
- Birc2 (baculoviral IAP repeat-containing 2)
- Brca1 (BRCA1, DNA repair associated)
- Cdk2 (cyclin dependent kinase 2)
- Daxx (death-domain associated protein)
- Dmrtc2 (DMRT-like family C2)
- Dnmt3a (DNA methyltransferase 3 alpha)
- Eed (embryonic ectoderm development)
- Esco2 (establishment of sister chromatid cohesion N-acetyltransferase 2)
- H2ac1 (H2A clustered histone 1)
- H2ac10 (H2A clustered histone 10)
- H2ac12 (H2A clustered histone 12)
- H2ac18 (H2A clustered histone 18)
- H2ac20 (H2A clustered histone 20)
- H2ac21 (H2A clustered histone 21)
- H2ac23 (H2A clustered histone 23)
- H2ac25 (H2A clustered histone 25)
- H2ac4 (H2A clustered histone 4)
- H2aj (H2A.J histone)
- H2ax (H2A.X variant histone)
- Hist1h2ac (histone cluster 1 H2A family member C)
- Hist1h2af (histone cluster 1 H2A family member F)
- Hist1h2ah (histone cluster 1 H2A family member H)
- Hist1h2ai (histone cluster 1, H2ai)
- hist1h2ail2 (histone cluster 1, H2ai-like2)
- Hist1h2al1 (histone cluster 1 H2A family like 1)
- Hist1h2an (histone cluster 1, H2an)
- Hist2h2aa2 (histone cluster 2 H2A family member A2)
- Hnrnpu (heterogeneous nuclear ribonucleoprotein U)
- Hsf5 (heat shock transcription factor 5)
- LOC100910554 (histone H2A type 1-like)
- LOC120102380 (small ubiquitin-related modifier 1-like)
- Lrif1 (ligand dependent nuclear receptor interacting factor 1)
- Macroh2a1 (macroH2A.1 histone)
- Macroh2a2 (macroH2A.2 histone)
- Mael (maelstrom spermatogenic transposon silencer)
- Pbx4 (PBX homeobox 4)
- Pcgf2 (polycomb group ring finger 2)
- Pcgf3 (polycomb group ring finger 3)
- Pcgf5 (polycomb group ring finger 5)
- Phc1 (polyhomeotic homolog 1)
- Plk4 (polo-like kinase 4)
- Rad18 (RAD18 E3 ubiquitin protein ligase)
- Ring1 (ring finger protein 1)
- Rnf2 (ring finger protein 2)
- Scml2 (Scm polycomb group protein like 2)
- Sin3b (SIN3 transcription regulator family member B)
- Smarcb1 (SWI/SNF related BAF chromatin remodeling complex subunit B1)
- Smarcc1 (SWI/SNF related BAF chromatin remodeling complex subunit C1)
- Smchd1 (structural maintenance of chromosomes flexible hinge domain containing 1)
- Spdya (speedy/RINGO cell cycle regulator family member A)
- Sumo1 (small ubiquitin-like modifier 1)
- Suz12 (SUZ12 polycomb repressive complex 2 subunit)
- Ube2a (ubiquitin-conjugating enzyme E2A)
- Ube2b (ubiquitin-conjugating enzyme E2B)
- Usp7 (ubiquitin specific peptidase 7)
- Zcwpw1 (zinc finger CW-type and PWWP domain containing 1)
